Gene list: MITOCHONDRIAL MYOPATHY
Species: Homo sapiens
Database: Enrichr library Jensen DISEASES Curated 2025
Set type: genes associated with a disease
Resource: http://diseases.jensenlab.org/

Genes (16):
- AFG3L2 (AFG3 like matrix AAA peptidase subunit 2)
- DGUOK (deoxyguanosine kinase)
- DNA2 (DNA replication helicase/nuclease 2)
- MGME1 (mitochondrial genome maintenance exonuclease 1)
- OPA1 (OPA1 mitochondrial dynamin like GTPase)
- POLG (DNA polymerase gamma, catalytic subunit)
- POLG2 (DNA polymerase gamma 2, accessory subunit)
- RNASEH1 (ribonuclease H1)
- RRM1 (ribonucleotide reductase catalytic subunit M1)
- RRM2B (ribonucleotide reductase regulatory TP53 inducible subunit M2B)
- SLC25A4 (solute carrier family 25 member 4)
- SPG7 (SPG7 matrix AAA peptidase subunit, paraplegin)
- TK2 (thymidine kinase 2)
- TOP3A (DNA topoisomerase III alpha)
- TWNK (twinkle mtDNA helicase)
- TYMP (thymidine phosphorylase)
